SLITRK5 (Homo sapiens): relations recorded in curated interaction databases

SLITRK5 interacts with ARL14 (BioGRID) [PMID 35844135]; ARL4C (BioGRID) [PMID 35844135]; ATG9A (BioGRID) [PMID 34369648]; ATP1B1 (BioGRID) [PMID 33961781]; BOLA2 (BioGRID) [PMID 32296183]; BOLA2B (BioGRID) [PMID 32296183]; CDC42 (BioGRID) [PMID 31871319]; CFTR (IntAct) [PMID 36012204]; CLCNKA (IntAct/BioGRID) [PMID 32296183]; DISC1 (IntAct) [PMID 31413325]; DTX2 (BioGRID) [PMID 35198878]; IL22RA1 (BioGRID) [PMID 33961781]; KCNK3 (IntAct) [PMID 36012204]; KRAS (IntAct/BioGRID) [PMID 30194290]; LRFN4 (IntAct/BioGRID) [PMID 28514442, 33961781]; MAPT (IntAct) [PMID 35063084]; NRAS (IntAct/BioGRID) [PMID 30194290]; NRROS (BioGRID) [PMID 33961781]; PLD3 (BioGRID) [PMID 35007762]; PSG1 (BioGRID) [PMID 26186194]; PSMA5 (BioGRID) [PMID 34831298]; RAC1 (BioGRID) [PMID 31871319]; RAC2 (BioGRID) [PMID 31871319]; RAC3 (BioGRID) [PMID 31871319]; RHBDF2 (BioGRID) [PMID 31177093].
SLITRK5 interacts with RHOA (BioGRID) [PMID 31871319]; RHOB (BioGRID) [PMID 31871319]; RHOC (BioGRID) [PMID 31871319]; RHOD (BioGRID) [PMID 31871319]; RHOF (BioGRID) [PMID 31871319]; RHOG (BioGRID) [PMID 31871319]; RHOH (BioGRID) [PMID 31871319]; RHOJ (BioGRID) [PMID 31871319]; RHOQ (BioGRID) [PMID 31871319]; RHOU (BioGRID) [PMID 31871319]; RHOV (BioGRID) [PMID 31871319]; RICTOR (BioGRID) [PMID 35973513]; RND1 (BioGRID) [PMID 31871319]; RND2 (BioGRID) [PMID 31871319]; RND3 (BioGRID) [PMID 31871319]; SLC39A4 (IntAct/BioGRID) [PMID 26186194, 28514442, 33961781]; SNX27 (BioGRID) [PMID 34315543]; SPACA1 (IntAct/BioGRID) [PMID 28514442, 33961781]; STAT1 (BioGRID) [PMID 32123171]; TAS1R2 (BioGRID) [PMID 33961781]; TCTN2 (BioGRID) [PMID 33961781]; TGOLN2 (BioGRID) [PMID 35696571]; VIRMA (BioGRID) [PMID 29507755].